Disease: Reflex, Corneal, Absent
Species: Homo sapiens
Database: DisGeNET, curated associations
UMLS: C0278211
Class: Finding

Associated genes (5):
- ABAT (4-aminobutyrate aminotransferase): score 0.30; CTD; 1 papers
- CHRNB2 (cholinergic receptor nicotinic beta 2 subunit): score 0.30; CTD; 1 papers
- PMP22 (peripheral myelin protein 22): score 0.30; CTD; 1 papers
- ATXN7 (ataxin 7): score 0.30; CTD; 1 papers
- TTPA (alpha tocopherol transfer protein): score 0.30; CTD; 1 papers
